Organism: Homo sapiens
Source: miEAA, NPInter mature

microRNAs (114):
hsa-miR-100-3p, hsa-miR-106a-3p, hsa-miR-106b-3p, hsa-miR-1243, hsa-miR-126-3p, hsa-miR-1270, hsa-miR-1276, hsa-miR-1283, hsa-miR-1284, hsa-miR-1299, hsa-miR-130a-3p, hsa-miR-130b-3p, hsa-miR-134-5p, hsa-miR-136-3p, hsa-miR-140-3p, hsa-miR-142-3p, hsa-miR-1468-5p, hsa-miR-148a-3p, hsa-miR-148b-3p, hsa-miR-152-3p, hsa-miR-153-3p, hsa-miR-17-3p, hsa-miR-19a-3p, hsa-miR-19b-1-5p, hsa-miR-200b-3p,
hsa-miR-200c-3p, hsa-miR-20a-3p, hsa-miR-20b-3p, hsa-miR-2115-3p, hsa-miR-212-3p, hsa-miR-212-5p, hsa-miR-217-5p, hsa-miR-218-1-3p, hsa-miR-219a-1-3p, hsa-miR-219a-5p, hsa-miR-22-3p, hsa-miR-223-3p, hsa-miR-224-5p, hsa-miR-23a-3p, hsa-miR-23b-3p, hsa-miR-23c, hsa-miR-27b-3p, hsa-miR-29a-3p, hsa-miR-300, hsa-miR-301a-3p, hsa-miR-301b-3p, hsa-miR-302a-3p, hsa-miR-3065-3p, hsa-miR-3118, hsa-miR-3119,
hsa-miR-3140-3p, hsa-miR-3159, hsa-miR-3163, hsa-miR-3164, hsa-miR-3184-3p, hsa-miR-32-3p, hsa-miR-320a-3p, hsa-miR-320b, hsa-miR-320c, hsa-miR-320d, hsa-miR-335-3p, hsa-miR-340-3p, hsa-miR-374a-3p, hsa-miR-381-3p, hsa-miR-410-3p, hsa-miR-421, hsa-miR-423-5p, hsa-miR-4254, hsa-miR-4264, hsa-miR-4282, hsa-miR-429, hsa-miR-4295, hsa-miR-4311, hsa-miR-4328, hsa-miR-448,
hsa-miR-454-3p, hsa-miR-4782-3p, hsa-miR-493-3p, hsa-miR-508-3p, hsa-miR-513a-3p, hsa-miR-516b-3p, hsa-miR-517-5p, hsa-miR-517b-3p, hsa-miR-517c-3p, hsa-miR-519a-3p, hsa-miR-519b-3p, hsa-miR-519c-3p, hsa-miR-519d-3p, hsa-miR-520d-3p, hsa-miR-520g-3p, hsa-miR-520h, hsa-miR-524-3p, hsa-miR-526b-3p, hsa-miR-532-3p, hsa-miR-539-5p, hsa-miR-541-3p, hsa-miR-545-3p, hsa-miR-548c-3p, hsa-miR-548g-3p, hsa-miR-548k,
hsa-miR-548t-5p, hsa-miR-561-3p, hsa-miR-583, hsa-miR-589-3p, hsa-miR-620, hsa-miR-624-3p, hsa-miR-670-5p, hsa-miR-6766-3p, hsa-miR-7-1-3p, hsa-miR-7-2-3p, hsa-miR-875-3p, hsa-miR-9-3p, hsa-miR-9-5p, hsa-miR-93-3p

microRNA set: FNBP4
